# denticle belt

Organism: Drosophila melanogaster
Source: FlyBase phenotype annotations (phenotypic class, or the anatomical structure affected)

Genes whose perturbation gives this phenotype (6):
- tll (tailless): tll<l29> PMID:8808411
- lin (lines): lin<G1> PMID:9477325
- tsh (teashirt): tsh<unspecified> PMID:10556062
- edl (ETS-domain lacking): edl<k06602> PMID:11357138; edl<k12907> PMID:11357138
- Asx (Additional sex combs): Asx<5> PMID:3098596
- dpp (decapentaplegic): dpp<hr27> PMID:8852848; dpp<hr92> PMID:8852848; dpp<hr4> PMID:8852848
